Organism: Homo sapiens
Source: miEAA, miRPathDB GO Biological process mature

microRNAs (1):
hsa-miR-16-5p

microRNA set: mitochondrial transmembrane transport
